# inflammatory bowel disease 16

Organism: Mus musculus
Source: Alliance of Genome Resources disease annotations
Evidence codes: TAS traceable author statement

An inflammatory bowel disease that has material basis in variation in the chromosome region 9q32.

Associated genes (1):
- Tnfsf15 (tumor necrosis factor (ligand) superfamily, member 15): implicated, TAS (Tg(Lck-Tnfsf15,-EGFP)#Targ) PMID:21264313; TAS (Tg(Csf1r-Tnfsf15,-EGFP)#Targ) PMID:21264313

Identifier: DOID:0110896
Synonyms: IBD16
Parent terms: is a monogenic disease; is a inflammatory bowel disease
